SNAPC3 (small nuclear RNA activating complex polypeptide 3)
Homo sapiens, RegNetwork

Targets (2):
SNAPC1, RB1
